Compound: nicotinamide mononucleotide
Species: Homo sapiens
Database: DSigDB
Evidence: text mining of abstracts

Genes named with it (6):
- SIRT1 (sirtuin 1): PMID 22430142, 21982712, 24141423, 20085812, 23827175, 23834033
- NMNAT2 (nicotinamide nucleotide adenylyltransferase 2): PMID 23665224, 20943658, 23226106, 19778564, 23764899
- NMNAT1 (nicotinamide nucleotide adenylyltransferase 1): PMID 23968695, 24787896, 22842229, 22058226, 19778564, 21168501
- INS (insulin): PMID 22086006, 21484571, 23397292, 21901281, 23536823, 19906834
- NAMPT (nicotinamide phosphoribosyltransferase): PMID 21211508, 21982712, 21517777, 21826208, 21298414, 22119381
- ATP8A2 (ATPase phospholipid transporting 8A2): PMID 21598001, 20943658, 22430142, 21517777, 21826208, 20724478
